Organism: Homo sapiens
Source: DisGeNET, all sources
Class: Disease or Syndrome

Score 0.1 to 0.3 (116):
ADCY5, AMPD2, BIN1, ATP6V1A, CACNA1A, CAMK2A, CAMK2B, CFL2, CHRNA1, CHRNB1, CHRND, CHRNE, CLCN7, COL1A1, COL1A2, COL2A1, COL6A1, COL11A2, COL13A1, DLAT, DYNC1H1, DNM2, DYRK1A, EP300, FGF3,
MTOR, GALE, GLS, GRIA3, HARS1, HOXA1, ITPR1, LRP4, LRP5, MECP2, KMT2A, MT-TE, MUSK, MYF6, MYH7, NONO, NPHP1, OPHN1, PAK3, PHKA2, PHKG2, PLEC, PPP2R1A, PTEN, PURA,
RAPSN, RYR1, SCN2A, SCN4A, SLC6A3, SMPD1, STIM1, TAF1, TK2, TNNT1, TPO, TTN, UBE2A, USP7, LZTR1, SMC1A, NAA10, SUCLA2, BRSK2, TRIP11, CHST3, RUBCN, MFN2, KIF14, HUWE1,
NPC2, CLP1, WDR45, ERLIN2, SYNE1, ETHE1, FLRT1, FTSJ1, COG4, CNTNAP2, FOXP1, FLVCR1, DSE, POMT2, MECR, OTUD6B, SETD5, TRMU, GJC2, SELENON, THAP11, KIDINS220, PIEZO2, IRF2BPL, NSD1,
MTMR14, KLC2, FKRP, CENPT, SPG11, CLPB, SELENOI, ANTXR2, DNAJC19, ASXL1, AK9, RNU12, DOK7, KY, AGRN, TTN-AS1

Score below 0.1, mostly text-mined (2):
F11 PTCRA

Disease: Gross motor development delay
UMLS: C1837658
